ZXDA (zinc finger X-linked duplicated A)
Homo sapiens, ChEA3 tissue library, lung

Content: genes co-expressed with the factor in samples of this tissue

Co-expressed genes (300):
ZXDB, KLHL11, WNT1, EXOC2, ZFYVE28, ZNF699, HERPUD2, SNAI3, CD5, LIME1, PREP, NUDT18, GZMM, TRAF6, R3HCC1L, ITGB7, HPS6, CEP85L, SEC24B, ITGA4, CALHM2, DUX4L50, KLF12, STAT4, CXCR4,
CD3E, PVRIG, TRGC2, FYN, ASB7, PTPRCAP, CTD-3148I10.9, GIMAP1-GIMAP5, DEF6, FBXL14, SH2D2A, LCK, ZAP70, RASAL3, CAMK4, SKAP1, TRAT1, GPR174, PDCD1, PTDSS1, AC013264.1, SOCS1, MAP2K5, TCAF1P1, TRBC2,
GYPC, NSMCE3, ZC3HAV1, CYFIP2, BCL11B, PTPN4, TMA16P2, ZNF831, RPS6P25, CERK, MID2, PIK3IP1, CD2, LAG3, SIT1, SH2D1A, RDH14, TOMM20P2, MYNN, ARHGAP9, AC005522.6, PSTPIP1, CD8B, PEDS1-UBE2V1, THAP7,
ZNF35, PLEKHF1, TRBC1, C19orf12, FCMR, MEX3C, PPP1R16B, GPR171, TTC13, TRAC, NKG7, UBASH3A, TRERF1, TRBV7-9, BTG1, S1PR4, TBC1D10C, RP13-582O9.6, ZBTB49, MCMBP, CORO7-PAM16, MKRN2, P2RY10, TNKS2, RASGRP1,
CD96, RAPGEF6, GFI1, PTGER2, LTB, TBX21, NELL2, SLC38A1, TRAV17, IKZF1, PPP3CC, BMAL1, PLPP6, GPR68, DCAF1, RHOH, LIMD2, SHISA5, CD8A, SCML4, CD247, RP11-84H6.1, ZNF335, UBE2HP1, CST7,
CBLL1, DDI2, RETREG3, TNFSF8, SEPTIN1, TMUB1, RASA2, PTPN22, LEPROTL1, IL2RB, SLC25A38, JAK1, RP11-397P13.7, P2RY8, MAMLD1, PRDM1, IL32, EOMES, SELPLG, CXCR6, RNF139, ICAM3, LY9, GZMH, ACAP1,
CCL4, EEF1A1P6, IGHV1OR15-1, RP11-294C11.4, NHERF1, ZNF236, EGLN1P1, RP11-705C15.2, CD48, RAB8B, TMPPE, GZMK, ZNF800, KLRK1, PTGES3P2, RNF4, MATK, RAC2, CD3D, CORO1A, ADA, TBC1D19, ZNF654, PLCXD2, APOBEC3H,
RP11-553P9.1, RP11-466F5.9, CXCR3, ZNF256, TAF1A, RP5-1163L11.2, TRGC1, ITPRIPL1, SLC9A6, PPP2R5C, PTPN7, LATS1, ZNF627, SAMD3, GNG2, ADGRG5, G3BP2, B3GLCT, ATP11B, TBC1D10A, MEI1, EDARADD, FXNP2, IL9R, ARID5A,
ARL4C, RORA, KDM5A, ARCN1, CRTAM, EXOC8, PARP8, TOPORS, SIGIRR, TRAV12-2, ANXA2P3, FGD3, ELK1, INPP5D, REPS1, RBM12, IL27RA, CBLB, CDC14A, KLRG1, USP38, TRAF3IP3, CHST7, MAP4K1, PLCD1,
GTF3AP2, UQCRFS1P1, FAM53B, FAM169A, ATXN7, TRAV25, PRF1, CD69, IL2RG, MSL2, RP11-290L1.4, EEIG1, TMEM184C, ALG12, DCP1B, NUDT4B, NUDT4P2, PRKCQ, RP11-618P17.4, E2F3P1, STK17A, TRAV36DV7, PYHIN1, KLRC4-KLRK1, SMG8,
SP4, TRAV8-4, CD3G, DIPK1A, AL513412.1, ABHD13, HCST, EFL1, RP4-583P15.14, GRAP, PRKCH, TIGIT, RP11-438J1.1, RNF166, ZFYVE27, JAKMIP1, COP1, PNRC2P1, CNOT6L, ADRB2, RPL3P2, AIP, CD6, IL21R, CD28,
ZFP36L2, FASLG, CASTOR2, C2orf42, CCSER2, TRAV12-1, DENND2D, SP140, RP11-178C3.6, PRKX, PREB, RLF, KLRC4, SYTL3, RP11-54O7.10, FAS, BCAS2P2, RP11-23J18.1, GABPB1, TRBV6-1, FKBP11, CD7, AOAH, GLULP6, FCRL6
